Disease: hereditary coproporphyria
Species: Homo sapiens
Database: GenCC gene-disease validity submissions
Identifier: MONDO:0007369

Genes (1):
- CPOX (coproporphyrinogen oxidase): strong (autosomal dominant, Genomics England PanelApp); strong (autosomal recessive, Genomics England PanelApp); strong (autosomal dominant, Labcorp Genetics (formerly Invitae)) PMID:1733615 PMID:8012360; strong (autosomal recessive, Labcorp Genetics (formerly Invitae)) PMID:7757079 PMID:9454777; 1 more
